GO term: lipoate biosynthetic process
Species: Candida tropicalis MYA-3404
Database: Gene Ontology annotations
Description: The chemical reactions and pathways resulting in the formation of lipoate, 1,2-dithiolane-3-pentanoate, the anion derived from lipoic acid.
Identifier: GO:0009107
Synonyms: lipoate anabolism; lipoate biosynthesis; lipoate formation; lipoate synthesis; lipoic acid anabolism; lipoic acid biosynthesis
Parent terms: is a fatty acid biosynthetic process; is a lipoate metabolic process; is a sulfur compound biosynthetic process
Aspect: biological process
Evidence codes: IEA electronic annotation

Genes annotated directly (2):
- CTRG_04781 (lipoyl(octanoyl) transferase): acts upstream of or within, IEA
- LAB5 (putative lipoate synthase): acts upstream of or within, IEA
